# myosin light chain kinase activity

Organism: Mus musculus
Source: Gene Ontology annotations
Aspect: molecular function
Evidence codes: EXP inferred from experiment; IBA biological aspect of ancestor; IDA direct assay; IEA electronic annotation; IMP mutant phenotype; ISO sequence orthology

Catalysis of the reaction: ATP + myosin-light-chain = ADP + myosin-light-chain phosphate.

Genes annotated directly (4):
- Mylk (myosin, light polypeptide kinase): enables, EXP PMID:11832329; IMP (has input Myl9; part of positive regulation of vascular associated smooth muscle contraction) PMID:41791372; IEA; IBA; 1 more
- Mylk3 (myosin light chain kinase 3): enables, IDA PMID:17885681; IDA PMID:18202317; IEA; IBA; 1 more
- Mylk4 (myosin light chain kinase family, member 4): enables, IBA; IEA
- Mylk2 (myosin, light polypeptide kinase 2, skeletal muscle): enables, IEA; IBA; ISO

Identifier: GO:0004687
Synonyms: myosin-light-chain kinase activity
Parent terms: is a protein serine/threonine kinase activity
